male gonad development (GO:0008584)
Caenorhabditis elegans, WormEnrichr library GO Biological Process GeneRIF Predicted zscore

Set type: genes predicted for the term from their co-expression with genes already linked to it

Genes (200):
gsox-1 tlk-1 mcd-1 mask-1 ssl-1 noca-1 cmtr-1 hpo-11 emb-5 mig-38 rbc-2 rbm-26 npp-14 R10E4.11 hrpu-1 taf-1 Y77E11A.7 mep-1 attf-3 efn-4 F53C11.5 unc-71 K10C3.4 let-418 vab-1
npp-9 unc-40 bltp-2 icp-1 gex-2 let-526 sdc-3 gls-1 pqn-59 gei-17 gex-3 cnk-1 D1044.6 src-1 let-711 tam-1 magi-1 brf-1 sptf-3 mtm-3 pqn-20 maco-1 snrp-200 chd-7 rga-9
W04A8.6 dip-2 cam-1 mel-28 efa-6 nhl-2 cip-2A set-16 F41H10.3 sma-1 tim-1 B0353.1 lat-1 R09E10.5 rig-4 him-1 gld-4 ama-1 cbp-1 sax-3 scc-2 math-33 tres-1 dlg-1 rga-4
ten-1 cdc-25.2 top-2 plx-1 dcap-2 sur-2 pqe-1 pis-1 Y75B8A.6 depd-5 let-765 pat-3 lst-6 ZK688.5 set-26 C06B8.7 mbk-2 fzr-1 M01B12.4 apc-17 gon-14 isw-1 lex-1 picc-1 par-3
ppm-1.D csk-1 vps-50 dpy-21 sumv-1 trpp-9 citk-1 gck-4 C32D5.10 unc-34 ebax-1 mrck-1 bltp-3B zfp-1 tmem-131 larp-1 spc-1 hsr-9 hmp-1 cdh-4 snf-6 crml-1 F12F6.1 spt-5 rin-1
M03C11.3 ntl-4 pup-2 npp-10 npp-3 mcm-2 Y79H2A.3 gei-8 glp-1 tol-1 trr-1 H05C05.1 ubr-5 spat-3 coh-1 smc-4 prp-8 cnt-2 B0511.12 zyg-9 egl-27 dpy-28 ani-1 pqn-65 sqv-5
arid-1 sup-17 hcp-1 wve-1 dhhc-8 mel-11 Y48G1C.8 F46H5.4 xpo-1 pqn-87 npp-7 wnk-1 lam-2 hrpr-1 lin-36 apr-1 lin-13 sam-10 trcs-2 dnj-5 tsct-2 sel-5 C50F2.2 npp-21 ttc-17
bris-1 hmp-2 ubxn-3 rsa-2 atx-2 sax-7 ints-2 chd-3 taf-6.2 clr-1 sup-26 chc-1 kin-4 F56C9.10 dock-11 srgp-1 pole-1 hex-3 Y50D7A.8 sin-3 scc-3 crb-1 ulp-2 hecd-1 pqn-15
